increased histone H3-K4 dimethylation at centromere outer repeat during vegetative growth
Schizosaccharomyces pombe, PomBase single-locus phenotype annotations

A cellular process phenotype observed in the vegetative growth phase of the life cycle in which the dimethylation of lysine at position 4 of histone H3 in centromere outer repeat regions occurs to a greater extent than normal.

Identifier: FYPO:0002331
Synonyms: increased histone H3 K4 dimethylation at centromere outer repeat during vegetative growth; increased histone H3-K4 dimethylation at centromere otr during vegetative growth; increased histone H3-K4 dimethylation at centromere outer repeat region during vegetative growth; increased histone H3-K4 dimethylation at centromeric outer repeat region during vegetative growth; increased histone H3K4 dimethylation at centromere outer repeat during vegetative growth; increased histone H3K4me2 at centromere outer repeat during vegetative growth
Parent terms: is a increased histone H3-K4 dimethylation during vegetative growth

Genes whose perturbation gives this phenotype (5):
- ago1 (argonaute): ago1-D580A (amino_acid_mutation, Not assayed or wild type, Chromatin immunoprecipitation experiment) PMID:16931764; ago1delta (deletion, Chromatin immunoprecipitation experiment) PMID:16931764
- dcr1 (dicer): dcr1delta (deletion, Chromatin immunoprecipitation experiment) PMID:15947136
- cul4 (CLRC complex subunit, cullin 4): cul4-1 (fusion_or_chimera, Not assayed or wild type, Chromatin immunoprecipitation experiment) PMID:16127433
- clr4 (histone lysine H3-K9 methyltransferase (Suv39) Clr4): clr4delta (deletion, Chromatin immunoprecipitation experiment) PMID:15947136
- rpb2 (DNA-directed RNA polymerase II subunit Rpb2): rpb2-m203 (amino_acid_mutation, Not assayed or wild type, Chromatin immunoprecipitation experiment) PMID:15947136
